Angiokeratoma corporis diffusum
Homo sapiens, Human Phenotype Ontology gene annotations

Angiokeratoma corporis diffusum (ACD) is typically characterized by innumerable small red to black papules which occur in clusters and are situated symmetrically in the bathing trunks area. The number of lesions and the extension of the body increase steadily with time so that generalization and mucosal involvement are common. The single lesion begins with a minute reddish papule which enlarges to up to 10 mm in diameter, becomes dark red to black with a discrete keratotic overgrowth. Histologically, the papules are characterized by superficial dilated capillaries in papillary dermis with epidermal proliferation.

Identifier: HP:0001071
Synonyms: Fabry syndrome
Parent terms: is a Angiokeratoma

Genes with this phenotype in their diseases (4):
- AGA (aspartylglucosaminidase): aspartylglucosaminuria (OMIM:208400)
- GLA (galactosidase alpha): Fabry disease (OMIM:301500)
- GLB1 (galactosidase beta 1): GM1 gangliosidosis type 1 (OMIM:230500)
- NAGA (alpha-N-acetylgalactosaminidase): Alpha-N-acetylgalactosaminidase deficiency type 2 (ORPHA:79280, very frequent); alpha-N-acetylgalactosaminidase deficiency type 2 (OMIM:609242, 1/1)
